microRNA hsa-miR-29b (MIR29b)
Therapeutic Target Database, clinical trial target

Class: Non-coding RNA target

Drugs by highest clinical status
Phase 2: Remlarsen
